EGR3 (early growth response 3) (part 3 of 7)
Homo sapiens, GTRD 20.06

Method: at least one ChIP-seq meta-cluster of the factor in the promoter, -1000 to +100 bp from the transcription start site

Bound genes, continued:
ENSG00000225938, ENSG00000225969, ENSG00000225975, ENSG00000225978, ENSG00000225979, ENSG00000226032, ENSG00000226054, ENSG00000226057, ENSG00000226239, ENSG00000226355, ENSG00000226386, ENSG00000226419, ENSG00000226435, ENSG00000226465, ENSG00000226478, ENSG00000226510, ENSG00000226543, ENSG00000226553, ENSG00000226558, ENSG00000226580, ENSG00000226695, ENSG00000226747, ENSG00000226756, ENSG00000226783, ENSG00000226803,
ENSG00000226819, ENSG00000226822, ENSG00000226853, ENSG00000226856, ENSG00000226864, ENSG00000226886, ENSG00000226900, ENSG00000226912, ENSG00000226944, ENSG00000226964, ENSG00000227036, ENSG00000227110, ENSG00000227141, ENSG00000227175, ENSG00000227195, ENSG00000227203, ENSG00000227295, ENSG00000227398, ENSG00000227432, ENSG00000227438, ENSG00000227486, ENSG00000227492, ENSG00000227540, ENSG00000227543, ENSG00000227589,
ENSG00000227671, ENSG00000227702, ENSG00000227755, ENSG00000227775, ENSG00000227799, ENSG00000227857, ENSG00000227864, ENSG00000227873, ENSG00000227938, ENSG00000227945, ENSG00000227946, ENSG00000227959, ENSG00000228015, ENSG00000228043, ENSG00000228044, ENSG00000228065, ENSG00000228141, ENSG00000228144, ENSG00000228174, ENSG00000228175, ENSG00000228201, ENSG00000228236, ENSG00000228242, ENSG00000228265, ENSG00000228274,
ENSG00000228275, ENSG00000228288, ENSG00000228293, ENSG00000228318, ENSG00000228323, ENSG00000228327, ENSG00000228350, ENSG00000228393, ENSG00000228420, ENSG00000228432, ENSG00000228466, ENSG00000228481, ENSG00000228485, ENSG00000228506, ENSG00000228616, ENSG00000228620, ENSG00000228624, ENSG00000228626, ENSG00000228667, ENSG00000228670, ENSG00000228685, ENSG00000228695, ENSG00000228702, ENSG00000228704, ENSG00000228737,
ENSG00000228782, ENSG00000228791, ENSG00000228801, ENSG00000228814, ENSG00000228816, ENSG00000228903, ENSG00000228917, ENSG00000228918, ENSG00000228956, ENSG00000229162, ENSG00000229167, ENSG00000229204, ENSG00000229211, ENSG00000229256, ENSG00000229259, ENSG00000229273, ENSG00000229291, ENSG00000229299, ENSG00000229334, ENSG00000229365, ENSG00000229388, ENSG00000229407, ENSG00000229486, ENSG00000229539, ENSG00000229582,
ENSG00000229585, ENSG00000229590, ENSG00000229666, ENSG00000229715, ENSG00000229766, ENSG00000229786, ENSG00000229862, ENSG00000229931, ENSG00000229947, ENSG00000229948, ENSG00000229970, ENSG00000229992, ENSG00000230021, ENSG00000230026, ENSG00000230084, ENSG00000230091, ENSG00000230098, ENSG00000230124, ENSG00000230138, ENSG00000230157, ENSG00000230185, ENSG00000230201, ENSG00000230212, ENSG00000230273, ENSG00000230289,
ENSG00000230339, ENSG00000230373, ENSG00000230385, ENSG00000230415, ENSG00000230492, ENSG00000230530, ENSG00000230555, ENSG00000230558, ENSG00000230617, ENSG00000230641, ENSG00000230658, ENSG00000230695, ENSG00000230731, ENSG00000230777, ENSG00000230821, ENSG00000230834, ENSG00000230866, ENSG00000230910, ENSG00000230914, ENSG00000230955, ENSG00000230982, ENSG00000230992, ENSG00000231031, ENSG00000231102, ENSG00000231120,
ENSG00000231160, ENSG00000231169, ENSG00000231170, ENSG00000231188, ENSG00000231207, ENSG00000231243, ENSG00000231294, ENSG00000231304, ENSG00000231335, ENSG00000231362, ENSG00000231441, ENSG00000231467, ENSG00000231533, ENSG00000231566, ENSG00000231584, ENSG00000231585, ENSG00000231668, ENSG00000231703, ENSG00000231715, ENSG00000231739, ENSG00000231764, ENSG00000231770, ENSG00000231793, ENSG00000231799, ENSG00000231802,
ENSG00000231808, ENSG00000231827, ENSG00000231840, ENSG00000231856, ENSG00000231881, ENSG00000231909, ENSG00000231916, ENSG00000231920, ENSG00000231933, ENSG00000231991, ENSG00000232022, ENSG00000232027, ENSG00000232046, ENSG00000232057, ENSG00000232065, ENSG00000232098, ENSG00000232104, ENSG00000232118, ENSG00000232121, ENSG00000232259, ENSG00000232265, ENSG00000232298, ENSG00000232332, ENSG00000232352, ENSG00000232354,
ENSG00000232370, ENSG00000232412, ENSG00000232445, ENSG00000232480, ENSG00000232504, ENSG00000232528, ENSG00000232559, ENSG00000232599, ENSG00000232608, ENSG00000232725, ENSG00000232756, ENSG00000232789, ENSG00000232815, ENSG00000232874, ENSG00000232879, ENSG00000232912, ENSG00000233008, ENSG00000233021, ENSG00000233038, ENSG00000233058, ENSG00000233098, ENSG00000233203, ENSG00000233225, ENSG00000233246, ENSG00000233255,
ENSG00000233259, ENSG00000233270, ENSG00000233396, ENSG00000233483, ENSG00000233509, ENSG00000233547, ENSG00000233609, ENSG00000233613, ENSG00000233639, ENSG00000233708, ENSG00000233723, ENSG00000233737, ENSG00000233797, ENSG00000233806, ENSG00000233825, ENSG00000233858, ENSG00000233871, ENSG00000233928, ENSG00000233929, ENSG00000233937, ENSG00000233990, ENSG00000234017, ENSG00000234062, ENSG00000234076, ENSG00000234091,
ENSG00000234099, ENSG00000234159, ENSG00000234174, ENSG00000234200, ENSG00000234233, ENSG00000234261, ENSG00000234323, ENSG00000234336, ENSG00000234350, ENSG00000234353, ENSG00000234457, ENSG00000234494, ENSG00000234502, ENSG00000234509, ENSG00000234521, ENSG00000234571, ENSG00000234636, ENSG00000234644, ENSG00000234685, ENSG00000234688, ENSG00000234689, ENSG00000234695, ENSG00000234699, ENSG00000234703, ENSG00000234721,
ENSG00000234775, ENSG00000234789, ENSG00000234832, ENSG00000234928, ENSG00000235010, ENSG00000235013, ENSG00000235042, ENSG00000235044, ENSG00000235079, ENSG00000235128, ENSG00000235151, ENSG00000235159, ENSG00000235189, ENSG00000235214, ENSG00000235237, ENSG00000235278, ENSG00000235280, ENSG00000235319, ENSG00000235333, ENSG00000235361, ENSG00000235408, ENSG00000235416, ENSG00000235424, ENSG00000235501, ENSG00000235510,
ENSG00000235563, ENSG00000235636, ENSG00000235685, ENSG00000235701, ENSG00000235785, ENSG00000235790, ENSG00000235813, ENSG00000235910, ENSG00000235924, ENSG00000235945, ENSG00000235994, ENSG00000235997, ENSG00000236008, ENSG00000236017, ENSG00000236021, ENSG00000236099, ENSG00000236118, ENSG00000236153, ENSG00000236156, ENSG00000236168, ENSG00000236200, ENSG00000236269, ENSG00000236333, ENSG00000236394, ENSG00000236437,
ENSG00000236514, ENSG00000236519, ENSG00000236527, ENSG00000236617, ENSG00000236643, ENSG00000236658, ENSG00000236677, ENSG00000236711, ENSG00000236894, ENSG00000236939, ENSG00000236942, ENSG00000236953, ENSG00000237004, ENSG00000237021, ENSG00000237121, ENSG00000237126, ENSG00000237163, ENSG00000237234, ENSG00000237265, ENSG00000237276, ENSG00000237298, ENSG00000237419, ENSG00000237436, ENSG00000237493, ENSG00000237517,
ENSG00000237555, ENSG00000237590, ENSG00000237601, ENSG00000237609, ENSG00000237637, ENSG00000237646, ENSG00000237663, ENSG00000237728, ENSG00000237753, ENSG00000237854, ENSG00000237879, ENSG00000237945, ENSG00000237979, ENSG00000237980, ENSG00000237987, ENSG00000238042, ENSG00000238045, ENSG00000238058, ENSG00000238076, ENSG00000238123, ENSG00000238132, ENSG00000238164, ENSG00000238166, ENSG00000238199, ENSG00000238266,
ENSG00000238279, ENSG00000238287, ENSG00000238290, ENSG00000239332, ENSG00000239445, ENSG00000239523, ENSG00000239552, ENSG00000239569, ENSG00000239602, ENSG00000239809, ENSG00000239881, ENSG00000239899, ENSG00000239911, ENSG00000239969, ENSG00000239985, ENSG00000240050, ENSG00000240063, ENSG00000240219, ENSG00000240338, ENSG00000240429, ENSG00000240524, ENSG00000240759, ENSG00000240790, ENSG00000240875, ENSG00000241134,
ENSG00000241464, ENSG00000241621, ENSG00000241622, ENSG00000241690, ENSG00000241990, ENSG00000242073, ENSG00000242162, ENSG00000242242, ENSG00000242337, ENSG00000242507, ENSG00000242640, ENSG00000242686, ENSG00000242756, ENSG00000242759, ENSG00000242797, ENSG00000243016, ENSG00000243024, ENSG00000243479, ENSG00000243501, ENSG00000243531, ENSG00000243705, ENSG00000243766, ENSG00000243792, ENSG00000243993, ENSG00000244036,
ENSG00000244153, ENSG00000244239, ENSG00000244255, ENSG00000244265, ENSG00000244300, ENSG00000244513, ENSG00000244541, ENSG00000244560, ENSG00000244573, ENSG00000244619, ENSG00000244627, ENSG00000244649, ENSG00000244879, ENSG00000245059, ENSG00000245112, ENSG00000245156, ENSG00000245261, ENSG00000245281, ENSG00000245322, ENSG00000245330, ENSG00000245385, ENSG00000245468, ENSG00000245526, ENSG00000245552, ENSG00000245694,
ENSG00000245750, ENSG00000245904, ENSG00000245910, ENSG00000245958, ENSG00000246095, ENSG00000246100, ENSG00000246250, ENSG00000246263, ENSG00000246283, ENSG00000246323, ENSG00000246334, ENSG00000246560, ENSG00000246596, ENSG00000246627, ENSG00000246877, ENSG00000246889, ENSG00000246982, ENSG00000247199, ENSG00000247228, ENSG00000247317, ENSG00000247324, ENSG00000247735, ENSG00000248015, ENSG00000248019, ENSG00000248050,
ENSG00000248092, ENSG00000248101, ENSG00000248121, ENSG00000248127, ENSG00000248216, ENSG00000248222, ENSG00000248245, ENSG00000248275, ENSG00000248278, ENSG00000248334, ENSG00000248503, ENSG00000248587, ENSG00000248640, ENSG00000248668, ENSG00000248846, ENSG00000248916, ENSG00000248925, ENSG00000248949, ENSG00000248996, ENSG00000249069, ENSG00000249085, ENSG00000249112, ENSG00000249116, ENSG00000249141, ENSG00000249157,
ENSG00000249237, ENSG00000249240, ENSG00000249249, ENSG00000249262, ENSG00000249293, ENSG00000249307, ENSG00000249330, ENSG00000249406, ENSG00000249407, ENSG00000249421, ENSG00000249494, ENSG00000249515, ENSG00000249572, ENSG00000249599, ENSG00000249649, ENSG00000249650, ENSG00000249669, ENSG00000249673, ENSG00000249679, ENSG00000249738, ENSG00000249740, ENSG00000249743, ENSG00000249846, ENSG00000249898, ENSG00000249967,
ENSG00000249996, ENSG00000250039, ENSG00000250061, ENSG00000250080, ENSG00000250159, ENSG00000250222, ENSG00000250244, ENSG00000250282, ENSG00000250299, ENSG00000250309, ENSG00000250339, ENSG00000250343, ENSG00000250344, ENSG00000250385, ENSG00000250387, ENSG00000250432, ENSG00000250448, ENSG00000250507, ENSG00000250529, ENSG00000250613, ENSG00000250622, ENSG00000250634, ENSG00000250644, ENSG00000250654, ENSG00000250727,
ENSG00000250770, ENSG00000250771, ENSG00000250900, ENSG00000250938, ENSG00000250971, ENSG00000250979, ENSG00000250986, ENSG00000251001, ENSG00000251015, ENSG00000251131, ENSG00000251151, ENSG00000251161, ENSG00000251298, ENSG00000251301, ENSG00000251357, ENSG00000251396, ENSG00000251405, ENSG00000251445, ENSG00000251450, ENSG00000251508, ENSG00000251513, ENSG00000251526, ENSG00000251548, ENSG00000251604, ENSG00000251670,
ENSG00000252139, ENSG00000252211, ENSG00000252410, ENSG00000252461, ENSG00000252839, ENSG00000253067, ENSG00000253102, ENSG00000253120, ENSG00000253125, ENSG00000253133, ENSG00000253172, ENSG00000253181, ENSG00000253196, ENSG00000253234, ENSG00000253242, ENSG00000253258, ENSG00000253266, ENSG00000253269, ENSG00000253320, ENSG00000253348, ENSG00000253364, ENSG00000253390, ENSG00000253395, ENSG00000253428, ENSG00000253477,
ENSG00000253549, ENSG00000253552, ENSG00000253553, ENSG00000253563, ENSG00000253582, ENSG00000253603, ENSG00000253618, ENSG00000253653, ENSG00000253669, ENSG00000253695, ENSG00000253698, ENSG00000253720, ENSG00000253755, ENSG00000253852, ENSG00000253882, ENSG00000253917, ENSG00000253919, ENSG00000253959, ENSG00000254027, ENSG00000254064, ENSG00000254111, ENSG00000254131, ENSG00000254140, ENSG00000254192, ENSG00000254240,
ENSG00000254271, ENSG00000254314, ENSG00000254333, ENSG00000254348, ENSG00000254363, ENSG00000254427, ENSG00000254453, ENSG00000254483, ENSG00000254536, ENSG00000254553, ENSG00000254557, ENSG00000254607, ENSG00000254635, ENSG00000254670, ENSG00000254678, ENSG00000254692, ENSG00000254732, ENSG00000254762, ENSG00000254774, ENSG00000254779, ENSG00000254791, ENSG00000254799, ENSG00000254854, ENSG00000254855, ENSG00000254860,
ENSG00000254871, ENSG00000254879, ENSG00000254884, ENSG00000254887, ENSG00000254893, ENSG00000254909, ENSG00000254929, ENSG00000254943, ENSG00000254973, ENSG00000255045, ENSG00000255050, ENSG00000255054, ENSG00000255073, ENSG00000255093, ENSG00000255104, ENSG00000255121, ENSG00000255136, ENSG00000255139, ENSG00000255144, ENSG00000255145, ENSG00000255198, ENSG00000255234, ENSG00000255236, ENSG00000255254, ENSG00000255267,
ENSG00000255292, ENSG00000255326, ENSG00000255369, ENSG00000255377, ENSG00000255439, ENSG00000255507, ENSG00000255508, ENSG00000255513, ENSG00000255517, ENSG00000255518, ENSG00000255552, ENSG00000255568, ENSG00000255575, ENSG00000255663, ENSG00000255730, ENSG00000255835, ENSG00000255864, ENSG00000255872, ENSG00000255916, ENSG00000255921, ENSG00000255966, ENSG00000255992, ENSG00000256007, ENSG00000256028, ENSG00000256030,
ENSG00000256100, ENSG00000256108, ENSG00000256155, ENSG00000256164, ENSG00000256196, ENSG00000256206, ENSG00000256237, ENSG00000256248, ENSG00000256276, ENSG00000256377, ENSG00000256378, ENSG00000256407, ENSG00000256448, ENSG00000256500, ENSG00000256514, ENSG00000256540, ENSG00000256566, ENSG00000256594, ENSG00000256632, ENSG00000256646, ENSG00000256673, ENSG00000256717, ENSG00000256725, ENSG00000256742, ENSG00000256825,
ENSG00000256827, ENSG00000256861, ENSG00000256902, ENSG00000256904, ENSG00000256925, ENSG00000256943, ENSG00000256950, ENSG00000256966, ENSG00000257060, ENSG00000257065, ENSG00000257126, ENSG00000257129, ENSG00000257135, ENSG00000257137, ENSG00000257155, ENSG00000257221, ENSG00000257252, ENSG00000257289, ENSG00000257303, ENSG00000257319, ENSG00000257327, ENSG00000257341, ENSG00000257379, ENSG00000257433, ENSG00000257477,
ENSG00000257488, ENSG00000257489, ENSG00000257514, ENSG00000257520, ENSG00000257545, ENSG00000257569, ENSG00000257622, ENSG00000257680, ENSG00000257718, ENSG00000257800, ENSG00000257808, ENSG00000257818, ENSG00000257830, ENSG00000257839, ENSG00000257906, ENSG00000257921, ENSG00000257985, ENSG00000258010, ENSG00000258017, ENSG00000258048, ENSG00000258072, ENSG00000258074, ENSG00000258086, ENSG00000258101, ENSG00000258186,
ENSG00000258251, ENSG00000258256, ENSG00000258284, ENSG00000258300, ENSG00000258311, ENSG00000258325, ENSG00000258384, ENSG00000258404, ENSG00000258446, ENSG00000258457, ENSG00000258465, ENSG00000258474, ENSG00000258503, ENSG00000258504, ENSG00000258507, ENSG00000258531, ENSG00000258539, ENSG00000258568, ENSG00000258569, ENSG00000258611, ENSG00000258615, ENSG00000258633, ENSG00000258653, ENSG00000258655, ENSG00000258658,
ENSG00000258666, ENSG00000258674, ENSG00000258677, ENSG00000258691, ENSG00000258704, ENSG00000258728, ENSG00000258741, ENSG00000258748, ENSG00000258777, ENSG00000258790, ENSG00000258793, ENSG00000258805, ENSG00000258881, ENSG00000258955, ENSG00000258957, ENSG00000258959, ENSG00000258982, ENSG00000258983, ENSG00000258999, ENSG00000259053, ENSG00000259060, ENSG00000259066, ENSG00000259080, ENSG00000259088, ENSG00000259093,
ENSG00000259115, ENSG00000259132, ENSG00000259160, ENSG00000259164, ENSG00000259171, ENSG00000259215, ENSG00000259235, ENSG00000259236, ENSG00000259251, ENSG00000259269, ENSG00000259275, ENSG00000259280, ENSG00000259316, ENSG00000259319, ENSG00000259347, ENSG00000259348, ENSG00000259349, ENSG00000259356, ENSG00000259374, ENSG00000259404, ENSG00000259421, ENSG00000259424, ENSG00000259425, ENSG00000259467, ENSG00000259522,
ENSG00000259555, ENSG00000259565, ENSG00000259572, ENSG00000259577, ENSG00000259591, ENSG00000259595, ENSG00000259609, ENSG00000259650, ENSG00000259655, ENSG00000259685, ENSG00000259687, ENSG00000259753, ENSG00000259774, ENSG00000259775, ENSG00000259784, ENSG00000259788, ENSG00000259799, ENSG00000259826, ENSG00000259827, ENSG00000259843, ENSG00000259863, ENSG00000259874, ENSG00000259910, ENSG00000259917, ENSG00000259929,
ENSG00000259943, ENSG00000259953, ENSG00000260000, ENSG00000260007, ENSG00000260018, ENSG00000260093, ENSG00000260101, ENSG00000260103, ENSG00000260123, ENSG00000260148, ENSG00000260156, ENSG00000260157, ENSG00000260173, ENSG00000260186, ENSG00000260209, ENSG00000260213, ENSG00000260219, ENSG00000260233, ENSG00000260261, ENSG00000260274, ENSG00000260282, ENSG00000260338, ENSG00000260342, ENSG00000260350, ENSG00000260352,
ENSG00000260403, ENSG00000260404, ENSG00000260410, ENSG00000260430, ENSG00000260443, ENSG00000260469, ENSG00000260475, ENSG00000260488, ENSG00000260493, ENSG00000260498, ENSG00000260519, ENSG00000260526, ENSG00000260537, ENSG00000260545, ENSG00000260565, ENSG00000260572, ENSG00000260584, ENSG00000260641, ENSG00000260650, ENSG00000260657, ENSG00000260669, ENSG00000260678, ENSG00000260688, ENSG00000260714, ENSG00000260729,
ENSG00000260735, ENSG00000260742, ENSG00000260774, ENSG00000260778, ENSG00000260782, ENSG00000260806, ENSG00000260837, ENSG00000260874, ENSG00000260899, ENSG00000260924, ENSG00000260927, ENSG00000260944, ENSG00000260990, ENSG00000260992, ENSG00000261002, ENSG00000261029, ENSG00000261067, ENSG00000261071, ENSG00000261147, ENSG00000261202, ENSG00000261215, ENSG00000261220, ENSG00000261226, ENSG00000261227, ENSG00000261235,
ENSG00000261242, ENSG00000261245, ENSG00000261303, ENSG00000261348, ENSG00000261416, ENSG00000261420, ENSG00000261423, ENSG00000261427, ENSG00000261431, ENSG00000261439, ENSG00000261442, ENSG00000261459, ENSG00000261485, ENSG00000261487, ENSG00000261514, ENSG00000261553, ENSG00000261559, ENSG00000261574, ENSG00000261575, ENSG00000261595, ENSG00000261717, ENSG00000261727, ENSG00000261759, ENSG00000261793, ENSG00000261821,
ENSG00000261832, ENSG00000261868, ENSG00000261884, ENSG00000261886, ENSG00000262031, ENSG00000262099, ENSG00000262262, ENSG00000262294, ENSG00000262304, ENSG00000262434, ENSG00000262481, ENSG00000262539, ENSG00000262560, ENSG00000262583, ENSG00000262587, ENSG00000262633, ENSG00000262651, ENSG00000262660, ENSG00000262678, ENSG00000262681, ENSG00000262703, ENSG00000262801, ENSG00000262870, ENSG00000262879, ENSG00000263020,
ENSG00000263045, ENSG00000263050, ENSG00000263063, ENSG00000263082, ENSG00000263096, ENSG00000263293, ENSG00000263300, ENSG00000263307, ENSG00000263312, ENSG00000263345, ENSG00000263585, ENSG00000263620, ENSG00000263627, ENSG00000263709, ENSG00000263809, ENSG00000263873, ENSG00000263884, ENSG00000263917, ENSG00000263963, ENSG00000264066, ENSG00000264070, ENSG00000264116, ENSG00000264148, ENSG00000264187, ENSG00000264245,
ENSG00000264289, ENSG00000264300, ENSG00000264443, ENSG00000264527, ENSG00000264538, ENSG00000264545, ENSG00000264589, ENSG00000264668, ENSG00000264714, ENSG00000264772, ENSG00000264813, ENSG00000264834, ENSG00000264860, ENSG00000264874, ENSG00000264914, ENSG00000264920, ENSG00000265008, ENSG00000265028, ENSG00000265168, ENSG00000265179, ENSG00000265257, ENSG00000265342, ENSG00000265469, ENSG00000265818, ENSG00000265916,
ENSG00000266036, ENSG00000266117, ENSG00000266149, ENSG00000266155, ENSG00000266190, ENSG00000266202, ENSG00000266445, ENSG00000266473, ENSG00000266522, ENSG00000266535, ENSG00000266575, ENSG00000266648, ENSG00000266673, ENSG00000266728, ENSG00000266771, ENSG00000266824, ENSG00000266865, ENSG00000266904, ENSG00000266905, ENSG00000266929, ENSG00000266950, ENSG00000266955, ENSG00000266959, ENSG00000266969, ENSG00000266981,
ENSG00000266989, ENSG00000267001, ENSG00000267002, ENSG00000267014, ENSG00000267022, ENSG00000267036, ENSG00000267047, ENSG00000267059, ENSG00000267082, ENSG00000267120, ENSG00000267121, ENSG00000267125, ENSG00000267129, ENSG00000267140, ENSG00000267144, ENSG00000267147, ENSG00000267148, ENSG00000267157, ENSG00000267179, ENSG00000267188, ENSG00000267191, ENSG00000267199, ENSG00000267228, ENSG00000267261, ENSG00000267265,
ENSG00000267268, ENSG00000267278, ENSG00000267280, ENSG00000267282, ENSG00000267287, ENSG00000267299, ENSG00000267303, ENSG00000267314, ENSG00000267317, ENSG00000267321, ENSG00000267322, ENSG00000267324, ENSG00000267340, ENSG00000267348, ENSG00000267360, ENSG00000267375, ENSG00000267385, ENSG00000267395, ENSG00000267409, ENSG00000267416, ENSG00000267422, ENSG00000267436, ENSG00000267475, ENSG00000267477, ENSG00000267506,
ENSG00000267530, ENSG00000267532, ENSG00000267552, ENSG00000267561, ENSG00000267581, ENSG00000267598, ENSG00000267630, ENSG00000267640, ENSG00000267642, ENSG00000267653, ENSG00000267662, ENSG00000267676, ENSG00000267699, ENSG00000267714, ENSG00000267737, ENSG00000267740, ENSG00000267748, ENSG00000267750, ENSG00000267751, ENSG00000267760, ENSG00000267765, ENSG00000267767, ENSG00000267778, ENSG00000267799, ENSG00000267827,
ENSG00000267852, ENSG00000267858, ENSG00000267905, ENSG00000267952, ENSG00000267986, ENSG00000268049, ENSG00000268061, ENSG00000268107, ENSG00000268133, ENSG00000268149, ENSG00000268157, ENSG00000268173, ENSG00000268186, ENSG00000268230, ENSG00000268267, ENSG00000268279, ENSG00000268336, ENSG00000268364, ENSG00000268510, ENSG00000268575, ENSG00000268643, ENSG00000268744, ENSG00000268790, ENSG00000268797, ENSG00000268858,
ENSG00000268870, ENSG00000268889, ENSG00000269038, ENSG00000269054, ENSG00000269107, ENSG00000269139, ENSG00000269181, ENSG00000269303, ENSG00000269307, ENSG00000269388, ENSG00000269403, ENSG00000269476, ENSG00000269495, ENSG00000269514, ENSG00000269516, ENSG00000269547, ENSG00000269590, ENSG00000269622, ENSG00000269646, ENSG00000269711, ENSG00000269741, ENSG00000269749, ENSG00000269755, ENSG00000269859, ENSG00000269921,
ENSG00000269954, ENSG00000269961, ENSG00000269968, ENSG00000270024, ENSG00000270136, ENSG00000270149, ENSG00000270177, ENSG00000270249, ENSG00000270316, ENSG00000270330, ENSG00000270344, ENSG00000270412, ENSG00000270419, ENSG00000270433, ENSG00000270443, ENSG00000270504, ENSG00000270513, ENSG00000270562, ENSG00000270591, ENSG00000270604, ENSG00000270605, ENSG00000270673, ENSG00000270761, ENSG00000270775, ENSG00000270802,
ENSG00000270876, ENSG00000270896, ENSG00000270897, ENSG00000270993, ENSG00000271022, ENSG00000271040, ENSG00000271086, ENSG00000271099, ENSG00000271109, ENSG00000271119, ENSG00000271200, ENSG00000271216, ENSG00000271335, ENSG00000271361, ENSG00000271380, ENSG00000271414, ENSG00000271443, ENSG00000271474, ENSG00000271482, ENSG00000271500, ENSG00000271538, ENSG00000271576, ENSG00000271616, ENSG00000271707, ENSG00000271714,
ENSG00000271741, ENSG00000271784, ENSG00000271849, ENSG00000271853, ENSG00000271855, ENSG00000271857, ENSG00000271880, ENSG00000271888, ENSG00000271918, ENSG00000271938, ENSG00000271949, ENSG00000272057, ENSG00000272081, ENSG00000272086, ENSG00000272104, ENSG00000272139, ENSG00000272145, ENSG00000272146, ENSG00000272162, ENSG00000272170, ENSG00000272172, ENSG00000272205, ENSG00000272259, ENSG00000272269, ENSG00000272273,
ENSG00000272277, ENSG00000272282, ENSG00000272297, ENSG00000272383, ENSG00000272384, ENSG00000272410, ENSG00000272438, ENSG00000272459, ENSG00000272476, ENSG00000272502, ENSG00000272523, ENSG00000272524, ENSG00000272525, ENSG00000272556, ENSG00000272562, ENSG00000272617, ENSG00000272619, ENSG00000272645, ENSG00000272647, ENSG00000272657, ENSG00000272661, ENSG00000272662, ENSG00000272663, ENSG00000272677, ENSG00000272679,
ENSG00000272692, ENSG00000272693, ENSG00000272694, ENSG00000272721, ENSG00000272724, ENSG00000272734, ENSG00000272741, ENSG00000272752, ENSG00000272762, ENSG00000272772, ENSG00000272822, ENSG00000272853, ENSG00000272888, ENSG00000272896, ENSG00000272916, ENSG00000272921, ENSG00000272931, ENSG00000272933, ENSG00000272969, ENSG00000272994, ENSG00000273004, ENSG00000273009, ENSG00000273015, ENSG00000273025, ENSG00000273046,
ENSG00000273049, ENSG00000273062, ENSG00000273066, ENSG00000273084, ENSG00000273106, ENSG00000273112, ENSG00000273129, ENSG00000273137, ENSG00000273154, ENSG00000273155, ENSG00000273167, ENSG00000273179, ENSG00000273189, ENSG00000273217, ENSG00000273249, ENSG00000273259, ENSG00000273269, ENSG00000273270, ENSG00000273299, ENSG00000273341, ENSG00000273345, ENSG00000273432, ENSG00000273472, ENSG00000273537, ENSG00000273596,
ENSG00000273618, ENSG00000273674, ENSG00000273677, ENSG00000273734, ENSG00000273750, ENSG00000273767, ENSG00000273784, ENSG00000273796, ENSG00000273812, ENSG00000273860, ENSG00000273961, ENSG00000273998, ENSG00000274033, ENSG00000274086, ENSG00000274259, ENSG00000274265, ENSG00000274269, ENSG00000274322, ENSG00000274430, ENSG00000274500, ENSG00000274547, ENSG00000274605, ENSG00000274664, ENSG00000274760, ENSG00000274775,
ENSG00000274798, ENSG00000274817, ENSG00000274836, ENSG00000274874, ENSG00000274915, ENSG00000274922, ENSG00000275038, ENSG00000275069, ENSG00000275131, ENSG00000275198, ENSG00000275206, ENSG00000275294, ENSG00000275395, ENSG00000275406, ENSG00000275468, ENSG00000275503, ENSG00000275559, ENSG00000275613, ENSG00000275630, ENSG00000275645, ENSG00000275646, ENSG00000275674, ENSG00000275693, ENSG00000275915, ENSG00000275948,
ENSG00000276067, ENSG00000276087, ENSG00000276089, ENSG00000276116, ENSG00000276141, ENSG00000276189, ENSG00000276332, ENSG00000276386, ENSG00000276496, ENSG00000276528, ENSG00000276538, ENSG00000276609, ENSG00000276670, ENSG00000276771, ENSG00000276784, ENSG00000276805, ENSG00000276873, ENSG00000276958, ENSG00000276972, ENSG00000276991, ENSG00000277013, ENSG00000277072, ENSG00000277108, ENSG00000277142, ENSG00000277324,
ENSG00000277427, ENSG00000277444, ENSG00000277460, ENSG00000277500, ENSG00000277511, ENSG00000277524, ENSG00000277542, ENSG00000277602, ENSG00000277718, ENSG00000277764, ENSG00000277782, ENSG00000277828, ENSG00000277830, ENSG00000277922, ENSG00000277957, ENSG00000277966, ENSG00000277994, ENSG00000278013, ENSG00000278020, ENSG00000278045, ENSG00000278050, ENSG00000278144, ENSG00000278151, ENSG00000278330, ENSG00000278333,
ENSG00000278334, ENSG00000278400, ENSG00000278404, ENSG00000278451, ENSG00000278572, ENSG00000278592, ENSG00000278635, ENSG00000278745, ENSG00000278822, ENSG00000278860, ENSG00000278864, ENSG00000278872, ENSG00000278893, ENSG00000278918, ENSG00000278922, ENSG00000278934, ENSG00000278941, ENSG00000278952, ENSG00000278954, ENSG00000278966, ENSG00000278973, ENSG00000278982, ENSG00000278983, ENSG00000278997, ENSG00000278999,
ENSG00000279009, ENSG00000279010, ENSG00000279011, ENSG00000279036, ENSG00000279044, ENSG00000279046, ENSG00000279063, ENSG00000279066, ENSG00000279067, ENSG00000279068, ENSG00000279069, ENSG00000279073, ENSG00000279075, ENSG00000279096, ENSG00000279114, ENSG00000279119, ENSG00000279123, ENSG00000279136, ENSG00000279140, ENSG00000279152, ENSG00000279161, ENSG00000279174, ENSG00000279181, ENSG00000279198, ENSG00000279212
